Organism: Rattus norvegicus
Source: Reactome, Enrichment Map gene sets
Note: members projected from human orthologs

Genes (9):
Dele1, Eif2ak1, Eif2s1, Eif2s2, Eif2s3, Oma1, Phb2, Stoml2, Yme1l1

Pathway: Cellular response to mitochondrial stress
Identifier: R-RNO-9840373.1
